# SHC-mediated cascade

Organism: Homo sapiens
Source: Harmonizome dataset Reactome Pathways 2014
Set type: pathway

Genes (29):
- FGF1 (fibroblast growth factor 1)
- FGF10 (fibroblast growth factor 10)
- FGF16 (fibroblast growth factor 16)
- FGF17 (fibroblast growth factor 17)
- FGF18 (fibroblast growth factor 18)
- FGF19 (fibroblast growth factor 19)
- FGF2 (fibroblast growth factor 2)
- FGF20 (fibroblast growth factor 20)
- FGF22 (fibroblast growth factor 22)
- FGF23 (fibroblast growth factor 23)
- FGF3 (fibroblast growth factor 3)
- FGF4 (fibroblast growth factor 4)
- FGF5 (fibroblast growth factor 5)
- FGF6 (fibroblast growth factor 6)
- FGF7 (fibroblast growth factor 7)
- FGF8 (fibroblast growth factor 8)
- FGF9 (fibroblast growth factor 9)
- FGFR1 (fibroblast growth factor receptor 1)
- FGFR2 (fibroblast growth factor receptor 2)
- FGFR3 (fibroblast growth factor receptor 3)
- FGFR4 (fibroblast growth factor receptor 4)
- GRB2 (growth factor receptor bound protein 2)
- HRAS (HRas proto-oncogene, GTPase)
- KL (klotho)
- KLB (klotho beta)
- KRAS (KRas proto-oncogene, GTPase)
- NRAS (NRAS proto-oncogene, GTPase)
- SHC1 (SHC adaptor protein 1)
- SOS1 (SOS Ras/Rac guanine nucleotide exchange factor 1)
